Disease: neonatal lethal pontocerebellar hypoplasia, hypotonia, and respiratory insufficiency syndrome
Species: Homo sapiens
Database: Rat Genome Database disease ontology annotations
Description: A syndrome that is characterized in infants showing respiratory insufficiency and almost no spontaneous movement at birth, usually requiring mechanical ventilation and admission to the neonatal intensive care unit and that has material basis in compound heterozygous mutation in the ATAD3A gene on chromosome 1p36.33.
Identifier: DOID:0081396
Synonyms: PHRINL; PHRINL syndrome
Parent terms: is a autosomal recessive disease; is a pontocerebellar hypoplasia; is a respiratory failure; is a syndrome; is a Muscle Hypotonia
Evidence codes: IAGP association of genotype and phenotype

Genes annotated directly (1):
- ATAD3A (ATPase family AAA domain containing 3A): IAGP from ClinVar; IAGP from OMIM; IAGP from ClinVar PMID:25741868
